Organism: Homo sapiens
Source: Harmonizome dataset CCLE Cell Line Gene CNV Profiles
Set type: cell line
Association: gene-cell line associations by copy number variation of gene across cell lines
Measurement: copy number variation by microarray

High copy number (320):
LOC643486, VAV1, RMI1, QNG1, HNRNPK, MIR7-1, GKAP1, SLC28A3, FLJ25758, ADGRE4P, MBD3L2, MBD3L3, MBD3L4, MBD3L5, S1PR3, CKS2, SECISBP2, MIR3153, SEMA4D, GADD45G, SHC3, UNQ6494, AGTPBP1, MIR4290, LOC286370,
LINC01501, DIRAS2, CTSL, LOC494127, LOC100506834, LINC02872, GAS1, CTSL3P, LOC440173, MIR4289, NXNL2, LOC286238, SPIN1, ADGRE1, NTRK2, CTSLP8, LOC392364, SPATA31E1, SNORA84, MIR3651, CDK20, SPATA31C2, LINC00475, LOC100128076, IARS1,
SPTLC1, INSR, ZNF557, DAPK1, ARHGEF18, KIF27, NFIL3, LOC100129316, AUH, MIR4670, LOC100128361, BICD2, ANKRD19P, IPPK, MIR3910-2, MIR3910-1, NAA35, LOC389765, NOL8, OMD, ZNF484, FGD3, ROR2, NINJ1, CARD19,
MIR4291, OGN, SUSD3, BARX1, MTHFD2L, NUTM2F, ZNF169, PTPDC1, FBP1, FBP2, ASPN, WNK2, MIRLET7D, MIRLET7A1, MIRLET7F1, LINC02603, LOC100132077, FAM120AOS, FAM120A2P, FAM120A, ECM2, AOPEP, LINC00977, PHF2, SLC71A2,
C12orf75, APPL2, MIR4302, CENPP, LMNTD1, RIN2, NAA20, SCP2D1-AS1, SCP2D1, LOC100270804, LINC00652, LOC100130264, SYK, DZANK1, MIR3192, LINC00851, RBBP9, POLR3F, SEC23B, SMIM26, DNAI7, ETFRF1, DTD1, CRNKL1, OVOL2,
MGME1, KAT14, SNORD17, SNX5, PET117, SIRPA, PDYN, SIRPG, LOC100289473, SLC24A3, STK35, KRAS, SNORD119, SNRPB, TGM6, BANF2, TGM3, LINC01433, PRNP, ADRA1D, SLC4A11, ITPA, PRND, PRNT, CPXM1,
TMEM239, C20orf141, PCED1A, EBF4, VPS16, PTPRA, FLRT3, BFSP1, ZNF343, MIR1292, SNORD110, SNORD86, SNORA51, NOP56, SNORD57, SNORD56, IDH3B, SLC23A2, RASSF2, TMC2, SMOX, MIR103A2, MIR103B2, CDC25B, SPEF1,
CENPB, GFRA4, ADAM33, ATRN, SIGLEC1, KIZ, DNAAF9, LZTS3, DDRGK1, FASTKD5, AVP, UBOX5, UBOX5-AS1, OXT, MRPS26, GNRH2, AP5S1, TMEM230, PCNA, PCNA-AS1, LOC643406, LINC00658, LINC00654, DEFB132, DEFB129,
NDUFAF5, MAVS, TRIB3, SOX12, ZCCHC3, DSTN, RRBP1, SIRPD, DEFB128, DEFB126, ADISSP, HSPA12B, DEFB127, NKX2-4, PANK2, PROKR2, RNF24, NRSN2, BTBD3, TCF15, SLC52A3, CSNK2A1, SRXN1, ESF1, TBC1D20,
SEL1L2, C20orf202, TMEM74B, MIR3616, BMP2, RBCK1, HAO1, USP20, TMX4, GPCPD1, FKBP1A, FKBP1A-SDCBP2, SDCBP2-AS1, SDCBP2, SNPH, NSFL1C, INSM1, SIRPB2, PCSK2, CHGB, TRMT6, LRRN4, FERMT1, CRLS1, MCM8,
RALGAPA2, OTOR, SHLD1, SNRPB2, NKX2-2, XRN2, ZNF133, PSMF1, CDS2, ISM1-AS1, ISM1, FAM110A, JAG1, SPTLC3, ANGPT4, MKKS, SNAP25, RAD21L1, LAMP5, LOC339593, PAX1, SLX4IP, KIF16B, TASP1, CST9L,
SCRT2, C20orf96, ANKEF1, SNAP25-AS1, CFAP61, LINC01432, CSTL1, CST11, CST13P, CST9, CST3, CST4, RSPO4, PAK5, SSTR4, THBD, DEFB125, NAPB, GZF1, NXT1, SEPTIN14P20, LINC00656, CD93, CST8, LOC100131496,
MIR1208, LOC284788, LINC00261, FOXA2, LINC00494, CSE1L, SNORD12C, SNORD12B, ZFAS1, SNORD12, ZMYND8, DDX27, ZNFX1, STAU1, CELP, EYA2, NCOA3, PREX1, MIR2278, NTSR1

Low copy number (36):
SLC7A14, CTSLP2, PDIA5, LINC00343, IQCE, DNAH11, ST8SIA5, MIR1297, LINC00558, CACNA1B, RNU6-64P, MIR5007, CLIC5, CEP128, RNU6-71P, CADPS, HLA-H, MACROD2, TAFA5, PDLIM5, AFF2, DGKB, OR11H1, NPAS3, ALOX5AP,
SLC25A24, LINC00907, VCX3B, HCG4B, WDR7, ELAC1, ERBB2, BTG4, MIR548AI, SMAD4, ARSB

Set: GRM
